OGA (Homo sapiens): relations recorded in MSigDB transcription factor motif sets

OGA has its expression controlled by ELK1; FOXF2; GATA1; GTF3A; ITGAL; LEF1; MAZ; NRF1; PAX4; RORA.